Organism: Homo sapiens
Source: Enrichr library PhenGenI Association 2021
Set type: genes mapped to variants associated with a trait
Resource: https://www.ncbi.nlm.nih.gov/gap/phegeni

Genes (13):
- PLAG1 (PLAG1 zinc finger)
- MAF (MAF bZIP transcription factor)
- CAPZB (capping actin protein of muscle Z-line subunit beta)
- FOXF2 (forkhead box F2)
- MOS (MOS proto-oncogene, serine/threonine kinase)
- DCLK2 (doublecortin like kinase 2)
- PDE8B (phosphodiesterase 8B)
- DYNLRB2 (dynein light chain roadblock-type 2)
- HLA-B (major histocompatibility complex, class I, B)
- MICOS10 (mitochondrial contact site and cristae organizing system subunit 10)
- MIR6891 (microRNA 6891)
- ATP5MGP4 (ATP synthase membrane subunit g pseudogene 4)
- EHMT2 (euchromatic histone lysine methyltransferase 2)

Gene set: Thyroid Hormones
